Set: Hypophosphatemic Rickets
Species: Homo sapiens
Database: Enrichr library GeDiPNet 2023
Set type: genes associated with a disease
Resource: http://gedipnet.bicnirrh.res.in/

Genes (17):
CLCN5 CTNS DMP1 ENPP1 FAH FBN1 FGF23 HNF4A HRAS KRAS NAB2 NRAS PHEX PTCHD1-AS SLC34A3 STAT6 VDR
